Gene set: MP_ABNORMAL_LIMB_MESENCHYME_MORPHOLOGY
Species: Mus musculus
Database: MSigDB 2026.2.Mm, Mammalian Phenotype Ontology
Description: any structural anomaly in the primordial embryonic connective tissue of the developing limbs, autopods and digits, consisting of mesenchymal cells supported in interlaminar jelly, that derive mostly from the mesoderm and contribute to limb connective tissue, bone and musculature in conjunction with myotome cells
Exact source: MP:0011261

Members (9):
P4ha1, Tctn2, Wdr19, Dync2i2, Gas1, Gdf5, Ofd1, Ddrgk1, Grem1
